Organism: Caenorhabditis elegans
Source: WormEnrichr library GO Biological Process 2018
Set type: genes annotated to a Gene Ontology biological process

Genes (32):
mrps-16, mrps-17, C39B5.6, yars-1, mrps-15, mrpl-23, mtrf-1L, C50F4.12, mrps-21, mrpl-58, mrps-2, iars-2, mrps-7, tufm-2, tufm-1, lars-2, rars-2, mrpl-47, gfm-1, mter-4, mrps-18A, mrpl-16, mrps-11, mrps-6, mrps-12,
mrpl-2, F46B6.6, hars-1, mrpl-51, tsfm-1, mrps-18B, mrps-24

Set: mitochondrial translation (GO:0032543)
